Organism: Xenopus tropicalis
Source: Gene Ontology annotations
Aspect: cellular component
Evidence codes: IBA biological aspect of ancestor; ISS sequence or structural similarity

Genes annotated directly (1):
- flcn (folliculin): colocalizes with, ISS

Genes annotated directly: is active in, IBA (4):
vcl, cadm4, jam3, ajap1

Further genes annotated to more specific terms (7):
- cdh2 (cadherin 2)
- cxadr (CXADR, Ig-like cell adhesion molecule)
- fermt2 (FERM domain containing kindlin 2)
- kcna5 (potassium channel, voltage gated shaker related subfamily A, member 5)
- pkp2 (plakophilin 2)
- scn5a (sodium channel, voltage gated, type V alpha subunit)
- xirp1 (xin actin binding repeat containing 1)

GO term: cell-cell contact zone
Extended zone of intimate apposition between two cells containing one or more types of intercellular junctions, e.g., the intercalated disk of muscle.
Identifier: GO:0044291
Synonyms: cell cell contact zone
Parent terms: is a cell-cell junction
Child terms with annotated genes: intercalated disc (7)
